Set: heterochromatin
Species: Homo sapiens
Database: Harmonizome dataset GO Cellular Component Annotations 2023
Description: A compact and highly condensed form of chromatin. (Gene Ontology, GO_0000792)
Link: http://amigo.geneontology.org/amigo/term/GO:0000792
Set type: cellular component
Association: gene-cellular component associations from curated gene annotations
Measurement: association by literature curation

Genes (50):
KMT5C, EZH1, CNOT12, SMARCAD1, NCAPD3, SIRT2, CBX1, MECP2, TASOR, SIRT1, SIRT6, ANAPC7, CHRAC1, H1-5, CENPC, SNAI1, BAZ2A, FOXC1, SMARCA5, LRWD1, POLE3, UHRF1, ATRX, HMGA2, BEND3,
IKZF1, HMGA1, BAZ1B, ZNF618, MACROH2A1, MPHOSPH8, CBX3, CBX5, ZBTB18, WDR76, RRP8, H1-4, CBX2, ORC2, HELLS, GET1, H2AZ1, BAZ1A, FLYWCH1, SALL1, MORC2, INCENP, SUV39H1, CDKN2A, UHRF2
